Bacterial Integral membrane LmrP (Bact lmrP)
Therapeutic Target Database, successful target

Gene: Bact lmrP
Synonyms: lmrP; L24511; Integral membrane protein LmrP
Function: Major facilitator superfamily multidrug transporter from Lactococcus lactis that mediates the efflux of cationic amphiphilic substrates from the cell in a proton-motive force-dependent fashion.

Drugs by highest clinical status
Approved: Quinupristin (modulator)
